Set: G-protein coupled photoreceptor activity (GO:0008020)
Species: Danio rerio
Database: FishEnrichr library GO Molecular Function 2018
Set type: genes annotated to a Gene Ontology molecular function

Genes (39):
exorh, gpr88, LOC101886918, opn1lw1, opn1lw2, opn1mw1, opn1mw2, opn1mw3, opn1mw4, opn1sw1, opn1sw2, opn3, opn4, opn4a, opn4b, opn4xa, opn4xb, opn5, opn6a, opn6b, opn7a, opn7c, opn7d, opn8b, opn8c,
opn9, parapinopsina, parapinopsinb, rgra, rho, rhol, rrh, si:dkey-9i23, tmtops2b, tmtops3a, tmtops3b, tmtopsb, valopa, valopb
